positive regulation of cardiac muscle cell proliferation
Sus scrofa, Gene Ontology annotations

Any process that activates or increases the frequency, rate or extent of cardiac muscle cell proliferation.

Identifier: GO:0060045
Parent terms: is a positive regulation of cell population proliferation; is a positive regulation of cardiac muscle tissue growth; is a regulation of cardiac muscle cell proliferation
Regulates: positively regulates cardiac muscle cell proliferation
Aspect: biological process
Evidence codes: IEA electronic annotation; ISS sequence or structural similarity

Genes annotated directly (1):
- MEF2C (myocyte enhancer factor 2C): involved in, ISS

Genes annotated directly: involved in, IEA (7):
- BMP10 (bone morphogenetic protein 10)
- ERBB4 (erb-b2 receptor tyrosine kinase 4)
- NOTCH1 (notch receptor 1)
- PIM1 (Pim-1 proto-oncogene, serine/threonine kinase)
- TBX20 (T-box transcription factor 20)
- YAP1 (Yes1 associated transcriptional regulator)
- ZFPM2 (zinc finger protein, FOG family member 2)
